GO term: all-trans-retinol binding
Species: Danio rerio
Database: Gene Ontology annotations
Description: Binding to all-trans-retinol.
Identifier: GO:1904768
Parent terms: is a retinol binding
Aspect: molecular function
Evidence codes: IBA biological aspect of ancestor

Genes annotated directly (1):
- cyp27c1 (cytochrome P450 family 27 subfamily C member 1): enables, IBA
